positive regulation of keratinocyte apoptotic process
Rattus norvegicus, Gene Ontology annotations

Any process that activates or increases the frequency, rate or extent of keratinocyte apoptotic process.

Identifier: GO:1902174
Synonyms: up regulation of keratinocyte apoptotic process; up-regulation of keratinocyte apoptotic process; upregulation of keratinocyte apoptotic process
Parent terms: is a regulation of keratinocyte apoptotic process; is a positive regulation of epithelial cell apoptotic process
Regulates: positively regulates keratinocyte apoptotic process
Aspect: biological process
Evidence codes: IEA electronic annotation; ISO sequence orthology

Genes annotated directly (3):
- Sfrp4 (secreted frizzled-related protein 4): involved in, ISO
- Pias4 (protein inhibitor of activated STAT, 4): involved in, IEA; ISO
- Gsn (gelsolin): involved in, ISO
